Organism: Schizosaccharomyces pombe
Source: PomBase single-locus phenotype annotations

Genes whose perturbation gives this phenotype (3):
- fim1 (fimbrin): fim1delta (deletion, microscopy) PMID:31495586
- cdc10 (DNA-binding transcription factor, MBF transcription factor complex subunit Cdc10): cdc10-129 (amino_acid_mutation, Not assayed or wild type, microscopy) PMID:9679144
- sds23 (protein sds23): sds23delta (deletion, microscopy) PMID:31553675

Further genes annotated to more specific terms (11):
atf1 bud6 cdr1 fic1 for3 plo1 pom1 ssm4 sty1 tea2 tea4

Phenotype: normal protein localization to cell cortex of cell tip
A cell phenotype in which the localization of a protein to the cell cortex of the cell tip is normal (i.e. indistinguishable from wild type).
Identifier: FYPO:0006876
Synonyms: normal protein localisation to cell cortex of cell tip; normal protein localization to cell tip cortex
Parent terms: is a normal protein localization during vegetative growth
Child terms with annotated genes: normal protein transport along microtubule to cell tip cortex during vegetative growth (1); normal protein localization to cell cortex of cell tip during karyogamy (1); normal protein localization to cell cortex of cell tip during vegetative growth (9)
